GO term: regulation of glucose metabolic process
Species: Schizosaccharomyces pombe
Database: Gene Ontology annotations
Description: Any process that modulates the rate, frequency or extent of glucose metabolism. Glucose metabolic processes are the chemical reactions and pathways involving glucose, the aldohexose gluco-hexose.
Identifier: GO:0010906
Synonyms: regulation of glucose metabolism
Parent terms: is a regulation of carbohydrate metabolic process; is a regulation of small molecule metabolic process
Regulates: regulates glucose metabolic process
Child terms with annotated genes: regulation of gluconeogenesis (10); positive regulation of glucose metabolic process (2)
Aspect: biological process
Evidence codes: IBA biological aspect of ancestor

Genes annotated directly (1):
- pkp1: involved in, IBA

Further genes annotated to more specific terms (10):
cbs2 fpb26 gid1 gid2 gid5 gid7 gid8 gid9 pka1 ubc8
